biofilm absent head
Caenorhabditis elegans, WormBase phenotype annotations

Animals can move thorough a lawn of bacterially produced biofilm without accumulating an enormous amount of biofilm on its nose. When C. elegans is exposed to certain bacteria (e.g., Y. pestis), a biofilm accumulates on a worm's head. The presence of this biofilm inhibits feeding by the worm, and thereby prevents growth.

Identifier: WBPhenotype:0001420
Parent terms: is a pathogen adherence variant

Genes whose perturbation gives this phenotype (16):
- bah-1 (Glycosyltransferase family 92 protein): (allele) WBPaper00029153; (RNAi) WBPaper00035152
- bah-2 (Glycosyltransferase family 92 protein): (allele) WBPaper00029153
- bah-3: (allele) WBPaper00029153
- bus-12 (uncharacterized protein): (allele) WBPaper00029153
- bus-17 (Hexosyltransferase): (allele) WBPaper00029153; (allele) WBPaper00031925; (allele) WB:WBVar00145053
- bus-2 (Hexosyltransferase): (allele) WBPaper00029153
- bus-4 (N-acetylgalactosaminide beta-1,3-galactosyltransferase): (allele) WBPaper00029153
- gtnt-53 (Glycosyltransferase family 92 protein): (RNAi) WBPaper00035152
- nhr-49 (NR LBD domain-containing protein;Nuclear hormone receptor family member nhr-49): (allele) WBPaper00029153; (allele) WBPaper00067789
- nsy-1 (Mitogen-activated protein kinase kinase kinase nsy-1;mitogen-activated protein kinase kinase kinase): (allele) WBPaper00029153; (allele) WBPaper00031925
- srf-10: (allele) WBPaper00029153
- srf-2 (Glycosyltransferase family 92 protein F59C6.8): (allele) WBPaper00029153
- srf-3 (UDP-galactose/UDP-N-acetylglucosamine transporter srf-3): (allele) WBPaper00024246; (allele) WBPaper00029153
- srf-4: (allele) WBPaper00031925
- srf-5 (WAP domain-containing protein): (allele) WBPaper00029153
- srf-8: (allele) WBPaper00031925
